Organism: Homo sapiens
Source: GenCC gene-disease validity submissions

Genes (1):
- EDNRB (endothelin receptor type B): limited (unknown, Labcorp Genetics (formerly Invitae)) PMID:8001158 PMID:8634719

Disease: Hirschsprung disease, susceptibility to, 2
Identifier: MONDO:0010833
